# r2 part of basomedial reticular formation

Organism: Mus musculus
Source: Enrichr library Allen Brain Atlas
Set type: genes expressed above or below the brain average in a brain structure
Resource: http://www.brain-map.org/

Up-regulated or higher (301):
A1bg, Abcc2, Acrbp, Acss2, Adamts2, Adipor2, Adss1, Agpat3, Agr3, Akap8, Aldh1a1, Allc, Ambn, Amtn, Angptl1, Ankrd24, Anln, Anxa4, Ap2m1, Ap3s2, Apba1, Apoc2, Atm, Atp5pf, Atp8b1,
B3gat3, Bckdhb, Blmh, C1qb, C2ORF72, Ca13, Capn1, Ca3, Ccdc78, Cct8, Cd320, Cd83, Cdca7, Cdh23, Chaf1b, Chchd5, Cish, Clca2, Clcn5, Clec4d, Clrn3, Cnr2, Cog5, Cog8, Comtd1,
Copa, Coq7, Corin, Crat, Crebzf, Cstb, Cyp2s1, Dbx1, Dcaf4, Ddc, Ddt, Ddx47, Dennd3, Dennd5a, Deptor, Dnajc1, Dnajc5g, Dnlz, Dtd1, Eef1d, Eif2b3, Elf4, Elmo1, Elovl1, Emd,
Epcam, Erc1, Ermp1, Esyt1, Fa2h, Fam124b, Fam163a, Fam78b, Fam8a1, Fan1, Fbp2, Fcf1, Fgd5, Fgf15, Fgfr1, Fgfr4, Fndc8, Fstl1, Fut4, Gabra6, Galntl5, Gask1a, Gfral, Gjb1, Gjd3,
Glrb, Glrx5, Gls, Gmps, Gnat2, Gp1bb, Gpha2, Gphn, Gpr37, Grhl2, Gucy2f, Hapln2, Hcrtr1, Hlx, Il1rapl2, Insl6, Ints4, Iqcj, Irx2, Itgad, Itgb5, Kcnj16, Kdm2b, Krt16, Krt84,
Krtcap2, Lad1, Lctl, LOC730159, Lrrc27, Lrrc49, Lrrc69, M6pr, Mab21l1, Maob, Mapk13, Mapk15, Mccc1, Minpp1, Mkks, Mns1, Mrap2, Mrpl35, Pip, Msto1, Mto1, Mtrr, Myh7, Myom1, Nanog,
Nap1l4, NAT6, Nkain4, Nme5, Nol7, Nr1h4, Nrip2, Nsun4, Nsun6, Ntrk1, Nudt21, Nudt22, Nup210, Nupr1, Nyx, Odf4, Optn, OR13C8, Or1l8, OR2T8, Or4q3, Or56a3, Orai1, Osbpl5, Otp,
Palb2, Pam16, Pcbp3, Pcdhac1, Pcdhb16, Pcmtd1, Pcsk4, Pdcl2, Pdgfrl, Pepd, Pfkfb2, Pgghg, Pgm3, Phospho2, Pik3r4, Pirb, Pknox1, Plb1, Plch1, Plekhf2, Plekhg3, Plin1, Pou2af3, Ppcs, Ppil3,
Ppm1a, Ppp4r1, Prmt3, Prr11, Prr5, Ptger1, Ptpn7, Rab11a, Rab30, Raf1, Rasgrp3, Rassf1, Rbm11, Reg3a, Rida, Rassf4, Rln3, Rnd2, Rnf152, Rnf222, Ropn1l, Rpgrip1l, Rragb, Rtn2, S100a16,
S100b, Sack1d, Scarb1, Sec24a, Sema3e, Sema4c, Serpina11, Serpinf1, Spp1, Sh2d7, Sipa1l2, Sirt4, Slc10a4, Slc16a9, Slc17a8, Slc18a2, Slc22a3, Slc29a2, Slc38a4, Slc39a14, Slc5a1, Slc6a4, Slc7a13, Slc7a5, Smad5,
Smtnl2, Snrpd2, Snx6, Sox5, Spast, Sptlc3, St3gal3, Stard10, Stat6, Steap2, Stk3, Suv39h2, Sycp3, Syt9, Taf9b, TAS2R7, Tbx21, Tbxas1, Tespa1, Tex11, Tff3, Tfpi, Thumpd2, Tll1, Tnfsf13,
Tnn, Tonsl, Tph2, Tpo, Traf5, Trappc5, Trim59, Tshz2, Tssk4, Tubgcp3, Twist2, Ufc1, Upf2, Usp39, Vav1, Vsnl1, Vsx2, Wwp2, Xcl1, Yars1, Yes1, Zbtb2, Zfp202, ZNF384, ZNF454,
Zscan10

Down-regulated or lower (300):
Gpr33 Pcdh8 Zfand1 Mier2 Tmem132d Npy1r Sra1 Adamts14 Bcar3 Dot1l Or51d1 Or5ar1 Zpbp Vsig4 Ptbp1 Icam5 Alpk1 Faim Il18r1 Dnajc28 Ramp3 Gmeb2 Lsm1 Hlf C9ORF142
C7ORF25 Mfap5 Dhtkd1 Klk12 C1ORF53 Hpd ZNF688 Pxdn Zfp451 Mybpc3 Trp53inp1 Lum Or6f1 Drc5 Unc45b Gpr156 Ccdc28b Cep57 Ttc16 Pcdh20 Prelid2 Ccdc57 Hnrnpa2b1 Adam21 Scube2
Mtx1 Dnmt3l Lrrc2 Prm3 Glmn Ano7 Dsg2 Yme1l1 Piwil2 Rft1 Creb3l4 Spata25 Sult1b1 ZNF613 Il1rl1 C11ORF68 ZNF43 Mybpc1 Nsmce4a C9ORF171 Fam81a Hk2 Kcnip2 Trim45 Mfap3
Lyg2 Zfp775 Ets2 Slc41a1 Kcnk5 Rev1 Tbccd1 Cdk5r1 Cbfa2t3 Prkcg Cbfb Cacna1g Tmem202 Nek11 Dnai3 Rab3d Klk10 Lhx2 Dsg1a Ssu72 Lypd6 Lingo3 Taf8 Lmo2 Kirrel3
Dytn Orai3 Ltbr Pex6 TAS2R10 Fzd1 Por Prss46 Nat14 Cuedc1 LOC728763 Npm2 Igfn1 Il21r Foxl1 Hhipl1 Or52j3 Ccnc Dgki Fam72a Kctd13 Tbc1d22b Tnfaip8l2 Fcgbp Crtc1
Fstl4 Asrgl1 Hdac9 Zfp335 Il4ra Ankrd45 Calb1 Vegfc Rasal3 Uhrf2 Il18rap Piga Slco2b1 Nhlrc3 Ang Arl13b Mcoln2 Pkd2 Gpr137c Gramd4 ZNF7 Srsf7 Fbxo6 Shroom4 Gnb4
Bahcc1 Pds5b Hoxb9 Bag4 C4ORF47 Tmem63c Nr4a3 C19ORF67 Tdrd6 Smo Saxo2 Xylb Ltv1 Tfap2b Dscc1 C10ORF128 Mmp10 Zfp524 Klc3 Tmem212 Syt10 Dhrs7b Hrh3 Fezf2 Ppp1r3g
Kcnk18 Il7 Ttc28 Tmem150a Slc12a9 Psmd8 Abhd15 Pcdhgb4 Ccdc122 Ptpn2 Gfer Cacna1s Col7a1 Slc25a14 Ap4s1 Tnfrsf13c Galnt13 Septin12 Doc2b Wnt10a Mef2a Calhm6 Gpbp1 Ddx54 Fuz
Pnp Fzd10 Dnaaf19 Gtf2a1 Limd2 Med25 Ccdc154 Hoxb4 Serpinc1 Phf21a Lpar4 Qtrt2 Slc1a4 Sphkap Rybp Tmie Il5 Insm1 Dscam Ero1b Amotl2 Scamp2 Map3k5 Adam12 Arhgap45
Rccd1 Slc46a1 Mstn Prpsap1 Cox7a1 Rxfp2 Mdfic Zdhhc2 Rrp9 Zgpat Dcaf1 Pole C5ORF49 Stac Klk7 C2cd2l Cse1l Serp2 Ppil4 Ttc13 Slc28a1 C2ORF49 Efna2 Spmip8 Acap3
Tmem215 Slc16a7 Tmem42 Mtnr1b Dsc3 Oxnad1 Vsig10l Cnksr1 Ttpal Ptprt Nlk Nlrp4e Man2a2 Gabra5 Pde8b Zcwpw1 Pcgf5 Lmnb2 C9ORF173 Apoa1 Ier5l Fads2 Pcdha12 Mmd Dbx2
Kcnk4 Xkr4 Mcub Ska1 Gemin8 Xpa Rbm44 Figla Nucb2 Tekt3 Usp30 Cabp5 Ubtd1 Zc3h3 Gins2 Prr15l Septin8 Sorcs2 Mical2 Zfp287 C1ORF177 Kcnmb4 Plekhh2 Csad Slco4c1
